Organism: Homo sapiens
Source: miEAA, miRBase Seed family mature

microRNAs (3):
- hsa-miR-516a-3p
- hsa-miR-7162-5p
- hsa-miR-516b-3p

microRNA set: GCUUCCU
